Gene set: diacylglycerol biosynthetic process
Species: Homo sapiens
Database: Harmonizome dataset GO Biological Process Annotations 2023
Description: The chemical reactions and pathways resulting in the formation of diacylglycerol, a glyceride in which any two of the R groups (positions not specified) are acyl groups while the remaining R group can be either H or an alkyl group. (Gene Ontology, GO_0006651)
Link: http://amigo.geneontology.org/amigo/term/GO_0006651
Set type: biological process
Association: gene-biological process associations from curated gene annotations
Measurement: association by literature curation

Genes (8):
- ANG (angiogenin)
- DGAT2 (diacylglycerol O-acyltransferase 2)
- GPAM (glycerol-3-phosphate acyltransferase, mitochondrial)
- MOGAT1 (monoacylglycerol O-acyltransferase 1)
- MOGAT2 (monoacylglycerol O-acyltransferase 2)
- PLA2G15 (phospholipase A2 group XV)
- PLCE1 (phospholipase C epsilon 1)
- PNPLA2 (patatin like domain 2, triacylglycerol lipase)
